Small Intestine - Terminal Ileum Male 30-39
Homo sapiens, Enrichr library GTEx Tissues V8 2023

Set type: genes expressed above or below average in a tissue or tissue sample
Resource: https://gtexportal.org/home/

Up-regulated or higher (100):
ACE, ACE2, ACSL5, ADGRG7, ALPI, AMN, ANKS4B, ANPEP, ANXA13, AOC1, APOA4, APOBEC1, B3GALT5, BAIAP2L2, BCO1, BTNL3, BTNL8, C17orf78, CAPN13, CCL25, CCR9, CDHR2, CDHR5, CEACAM18, CEACAM20,
CES2, CLDN15, CPO, DPEP1, ENPEP, ENPP7, ERICH4, FABP2, FABP6, FAM151A, FAM177B, GBA3, GIMD1, GPR35, GPR82, GUCA2A, GUCY2C, HKDC1, HNF4G, KCNJ13, MALRD1, MEP1A, MEP1B, MIA2, MISP,
MOGAT3, MS4A10, MS4A8, MTTP, MUC17, MUC3A, MYO1A, MYO7B, MYRFL, NAALADL1, NLRP6, OAT, P2RY4, PEPD, PRAP1, RBP2, REG4, SI, SLC10A2, SLC13A1, SLC13A2, SLC15A1, SLC17A8, SLC23A1, SLC23A3,
SLC28A2, SLC39A4, SLC3A1, SLC51B, SLC5A1, SLC5A12, SLC5A9, SLC6A19, SLC6A20, SLC7A9, SMIM24, SOAT2, SPINK4, SULT1C3, TAS2R38, TM4SF20, TM6SF2, TMEM150B, TMEM236, TMEM253, TMIGD1, TREH, TUBAL3, VIL1, XPNPEP2
